Gene list: PMC7591261-elife-55102-supp6.xlsx-149 Common-149 Overlapping Genes Those Showed More Than 2 Fold Reduction In Expression Between 36 And 72 Hrs Of KD Out Of The Top 500 AR
Species: Homo sapiens
Database: Enrichr library Rummagene transcription factors
Study: PMC7591261
Set type: gene sets mined from supplementary tables of open-access papers
Resource: https://rummagene.com/

Genes (143):
RAB15, DR1, LARP6, RAC2, STX11, LEPROTL1, SMPDL3A, TCEA1, HIF1AN, RAB11FIP2, GADD45B, HOXA10, CD9, NETO2, DNAJB6, ARL8B, CCN1, PLAUR, PCLAF, LIMS1, AASDHPPT, PIM1, GPRC5A, PDLIM3, COMMD2,
MSX1, GLI2, ALPK2, SERPINB9, ANTXR1, TJP1, SYPL1, WASL, KRT81, ATP11C, DCUN1D1, TAGLN, KATNAL1, BCAR3, NCEH1, ATP8B2, IRF2BP2, GPC4, CKAP2, MED10, HIF1A, PLEKHA1, GNG10, APOBEC3H, UBE2N,
RBP1, KLF11, PLA2G3, CCN2, VRK1, KPNA4, PBX3, SIX4, TAGLN2, LRRC58, KRT86, SPRYD7, POLR3G, UQCR10, RNF213, RBMS1, RAB31, COQ2, TGFBR2, YOD1, DYRK2, TRAK2, ERRFI1, EMP1, BTBD7,
LYPLA1, RUNX1, NFIX, ANKRD46, ADD3, KRT80, NT5E, TIPE1, ARID3B, SLC2A3, TOR1B, SUMO3, ITGA2, THBS1, APOBEC3F, UHRF1, APOBEC3D, LHX2, TACC1, MYO5B, ALCAM, RAB23, CENPQ, JAZF1, KBTBD2,
MANEA, VIM, YRDC, HES1, UBE2NL, F2RL1, SH2B3, NAMPT, CKAP2L, PMP22, MOB4, CCND1, CALHM3, PREPL, DPY19L4, POLR1F, APOBEC3B, MYADM, CYP26B1, BTBD3, F2R, APOBEC3G, ASAP2, ITGB5, ACAP2,
PDGFB, YAP1, SCML2, SUSD2, RBM47, CDCP1, DEPDC1B, DDIAS, BHLHE40, TRIAP1, ADM, MRPL35, MAP3K20, NPTN, TMEM14A, BCOR, SLC2A14, FAABTP
